KLHL8
Homo sapiens, miEAA, miRTarBase mature

microRNAs (30):
hsa-miR-187-5p hsa-miR-192-5p hsa-miR-215-5p hsa-miR-221-3p hsa-miR-222-3p hsa-miR-302a-3p hsa-miR-302b-3p hsa-miR-302c-3p hsa-miR-302d-3p hsa-miR-302e hsa-miR-3121-3p hsa-miR-325 hsa-miR-372-3p hsa-miR-373-3p hsa-miR-3976 hsa-miR-498-5p hsa-miR-519a-3p hsa-miR-519b-3p hsa-miR-519c-3p hsa-miR-520a-3p hsa-miR-520b-3p hsa-miR-520c-3p hsa-miR-520d-3p hsa-miR-520e-3p hsa-miR-548v
hsa-miR-615-3p hsa-miR-628-3p hsa-miR-6758-5p hsa-miR-6823-5p hsa-miR-6856-5p
